Organism: Homo sapiens
Source: GenCC gene-disease validity submissions

Genes (1):
- CPT1A (carnitine palmitoyltransferase 1A): definitive (autosomal recessive, ClinGen) PMID:7014807 PMID:7892212; strong (autosomal recessive, Labcorp Genetics (formerly Invitae)) PMID:255120 PMID:12189492; supportive (autosomal recessive, Orphanet) PMID:20301700; definitive (autosomal recessive, Natera)

Disease: carnitine palmitoyl transferase 1A deficiency
Identifier: MONDO:0009705
